Organism: Homo sapiens
Source: Enrichr library ARCHS4 TFs Coexp
Set type: genes whose expression correlates most with the named gene across public RNA-seq samples
Resource: http://amp.pharm.mssm.edu/archs4

Genes (299):
RP11-925D8.3, CCR3, ZBTB35, MAP4K5, DOCK11, ARAP1, PLEK, NPL, MEFV, BLTP1, CYLD, ZCCHC2, SLC15A3, JAML, AGO4, NIBAN1, AKAP13, SIGLEC9, SOD2, CMTM6, RNF149, ACSL1, TFEC, IQGAP2, SPOPL,
OSBPL8, N4BP1, TNFRSF1B, THEMIS2, AQP9, RELL1, VNN2, ITGAM, AP5B1, AHR, ATP11B, DOCK2, ADGRE1, DCK, CD86, PAK2, MAP3K8, PLEKHO2, MBNL1, VSIR, LDAH, CDC42SE2, TRAPPC10, ITGB2, CLEC12A,
NCF4, STARD5, FCGR1BP, CXCL8, ARAP2, RNF19B, C5AR1, CSRNP1, ETV3, RP11-56M3.1, IL10RA, PARP8, DOCK8, TLR8, RGS2, ARHGAP25, SETX, JAK2, RASSF2, LILRB3, FKBP15, RASSF3, EVI2A, STK4, ATP13A3,
IRAK3, CEBPB, PROK2, PLBD1, ARHGAP30, PTAFR, SLC31A2, FOSL2, NCOA4, GAB2, SIRPB2, STX11, GLT1D1, LRRC37A15P, MGAT4A, TET2, KDM6B, DMXL2, PLAUR, LYN, CCR1, TREML4, CYTH4, ERBIN, CSGALNACT2,
AC013264.1, IGF2R, TNFAIP2, NOD2, GBP2, VPS13C, FBXL5, LITAF, CFP, SSH2, SORL1, LRRK2, SP3, NAMPT, DSE, APOBEC3A, SMAP2, TPT1P10, CFLAR, TCP11L2, MEGF9, TLR6, LIPN, BCL6, ADIPOR1,
ATM, AC136352.3, TRIM22, CLEC12B, CTSS, SLC12A6, LCP1, CLEC7A, MPEG1, MAP3K3, GNA13, FPR1, PILRA, SLC30A9, ZNF267, LILRA6, ATP2B1, ARHGAP26, IL6R, SLC11A1, DDX60L, EMILIN2, MNDA, OLR1, RIPOR2,
SIRPB1, MORC3, PICALM, SNX18, LYST, TRIM25, C19orf38, TUT7, CHST15, SYK, TRIP12, CD53, NCKAP1L, TLR2, CD300LB, FYB1, FGL2, FCN1, CASP4, FCGR3B, CSF2RB, SNRK, CD300E, SMCHD1, XPO6,
HCK, LATS2, ADGRE3, PPP2R5A, NLRP3, AC018755.18, OR52K3P, NAMPTP1, LRRC8C, HCLS1, BCL2A1, RP11-248C1.3, PIK3R5, APAF1, TRANK1, PARP14, ACAP2, LCP2, SLC6A6, IFNGR2, NCF2, SLC43A2, OGFRL1, CYBB, LILRA1,
NAP1L4P1, CLEC4D, MYO1F, FCGR2C, AOAH, TLR4, SMCR8, RNF169, MAP3K2, GPCPD1, EVI2B, CCRL2, TNFRSF10C, MYO9B, P2RY13, RP11-1O7.1, PLXNC1, HCAR2, SAMD9, PCNX1, ADGRE2, PTPRC, PELI1, ITSN2, PECAM1,
UTRN, NFKB1, IRAK2, GK, MXD1, LRRC25, CDK17, CLEC4E, LILRB2, CUL3, IGSF6, TLR1, RELT, PABIR2, MX2, NDEL1, PTPRE, DPYD, DOCK5, MED13L, NOTCH2, FGR, IPMK, NLRC4, SIGLEC5,
RP11-272L13.4, TXNIP, ITGAX, FPR2, WDR26, PTPRJ, PCM1, CYTIP, MAP3K1, RASSF5, APOL6, USP15, INSYN2B, MS4A7, ALOX5, RESF1, CR1, DENND5A, TMEM154, GNAI1, SPAST, PIK3AP1, DENND3, KDM7A, DDX3X,
VASP, SIGLEC14, TREM1, TRIM13, IL17RA, MCTP2, RUNX2, VCPIP1, STAMBPL1, WIPF1, JMJD1C, MARCKSL1P1, MCL1, GVINP1, HLA-E, ANKRD13A, GCA, IQGAP1, CD93, CPPED1, GOLGA5P1, LYZ, SPATA20P1, CD302

Gene set: BACH1 human tf ARCHS4 coexpression
